Compound: PD234716
Species: Homo sapiens
Database: Probes & Drugs

Targets (6):
- JAK2 (Janus kinase 2): biochemical pActivity 5.95
- JAK1 (Janus kinase 1): biochemical pActivity 5.61
- EGFR (epidermal growth factor receptor): biochemical pActivity 6.62
- TYK2 (tyrosine kinase 2): biochemical pActivity 5.05
- JAK3 (Janus kinase 3): covalent; biochemical pActivity 8.7
- BTK (Bruton tyrosine kinase): biochemical pActivity 7.81
